Organism: Homo sapiens
Source: miEAA, miRTarBase mature

microRNAs (1):
- hsa-miR-421

microRNA set: ZNF30
